# U251MG

Organism: Homo sapiens
Source: Harmonizome dataset Achilles Cell Line Gene Essentiality Profiles
Set type: cell line
Association: gene-cell line associations by sensitivity of cell line to gene knockdown
Measurement: relative cell proliferation

Human glioma cell line. Morphology: glial; Species: human; Tumor: glioma. (BRENDA Tissue and Enzyme Source Ontology, BTO_0002035)

Increased fitness (130):
KCTD8 H2BC13 UGDH NOD2 GUSBP1 BCOR PGK2 CSF2 SLC6A16 H2AZ1 AWAT2 CNNM1 MAP3K7 MGMT STK38L GNPAT RB1 MYLIP CRELD2 GUSBP4 H2BC5 MAN2B1 CCNB1 PTPN12 CHD8
TRAF3 H2AC6 HOMEZ DCX PHF23 UBL3 TRIM6 CCL19 GRINA GPR75 TGFA CCND1 RBP5 CDK10 ACAD9 ZNF556 ARF5 PHACTR3 GPRC5C CEBPA PPP1CB SLK TUBA3C IL31RA ZNF805
P2RY13 CALU PPARGC1B AGAP5 LOC93432 TAS1R1 AADAC JUNB HOXA13 RAPSN CXCL1 SLC6A8 YWHAB INSM2 CHGA KAT2B NMRAL1 IL17RE NME7 NPTX2 GNG7 DEPP1 CIB2 ANP32B ODC1
NUDT9 FBXW11 SP1 ARG2 KCNT2 AEBP1 AP1S2 PGAP1 RNF181 EIF4B MYO3A XPR1 COL7A1 RDH10 HMGXB4 SRSF8 MDH1 TNP1 LPAR2 PLSCR3 BCL2 PPP1R3F NEK2 ABHD2 ACTL8
SRM CD46 HDAC8 DDR2 NPEPPS FXYD2 ZNF835 RIOK1 MS4A2 SLC9A5 SERTAD3 LARGE1 CBL PRG3 SLC13A1 CCNDBP1 IVNS1ABP BCHE GPX4 HMGN1 ERVFRD-1 KDM3B KLK11 MYL7 ZNF860
SRGAP2 NOCT ELP4 NEDD4 NOS2

Decreased fitness (128):
- MEX3D (mex-3 RNA binding family member D)
- MSL2 (MSL complex subunit 2)
- TRAF1 (TNF receptor associated factor 1)
- IFNK (interferon kappa)
- MLEC (malectin)
- PKD2L1 (polycystin 2 like 1, transient receptor potential cation channel)
- ZNF440 (zinc finger protein 440)
- MFN1 (mitofusin 1)
- RASGRP2 (RAS guanyl releasing protein 2)
- MAN2A2 (mannosidase alpha class 2A member 2)
- ZNF566 (zinc finger protein 566)
- DMRT1 (doublesex and mab-3 related transcription factor 1)
- ZNRF2 (zinc and ring finger 2)
- RAP2A (RAP2A, member of RAS oncogene family)
- FOXI1 (forkhead box I1)
- STIL (STIL centriolar assembly protein)
- EML2 (EMAP like 2)
- PREPL (prolyl endopeptidase like)
- NELL2 (neural EGFL like 2)
- SORCS3 (sortilin related VPS10 domain containing receptor 3)
- DDX60 (DExD/H-box helicase 60)
- NPC1 (NPC intracellular cholesterol transporter 1)
- CTPS2 (CTP synthase 2)
- S100A3 (S100 calcium binding protein A3)
- ALDH7A1 (aldehyde dehydrogenase 7 family member A1)
- NME6 (NME/NM23 nucleoside diphosphate kinase 6)
- RAC3 (Rac family small GTPase 3)
- FOXR1 (forkhead box R1)
- POLR3B (RNA polymerase III subunit B)
- EBP (EBP cholestenol delta-isomerase)
- EXOSC2 (exosome component 2)
- GALNT6 (polypeptide N-acetylgalactosaminyltransferase 6)
- SUB1 (SUB1 regulator of transcription)
- GTF2IRD1 (GTF2I repeat domain containing 1)
- GALNTL5 (polypeptide N-acetylgalactosaminyltransferase like 5)
- RC3H2 (ring finger and CCCH-type domains 2)
- AIFM1 (apoptosis inducing factor mitochondria associated 1)
- MS4A7 (membrane spanning 4-domains A7)
- CCDC12 (coiled-coil domain containing 12)
- PAQR3 (progestin and adipoQ receptor family member 3)
- TGFBR1 (transforming growth factor beta receptor 1)
- LRP12 (LDL receptor related protein 12)
- HBD (hemoglobin subunit delta)
- FOXP2 (forkhead box P2)
- STK3 (serine/threonine kinase 3)
- CSNK1G3 (casein kinase 1 gamma 3)
- ARL13B (ARF like GTPase 13B)
- CENPN (centromere protein N)
- ZNF721 (zinc finger protein 721)
- PAQR8 (progestin and adipoQ receptor family member 8)
- CIB3 (calcium and integrin binding family member 3)
- DSG1 (desmoglein 1)
- HAUS1 (HAUS augmin like complex subunit 1)
- ENC1 (ectodermal-neural cortex 1)
- SLC25A27 (solute carrier family 25 member 27)
- MFAP1 (microfibril associated protein 1)
- ERP44 (endoplasmic reticulum protein 44)
- STAT5A (signal transducer and activator of transcription 5A)
- SIRT1 (sirtuin 1)
- SLITRK5 (SLIT and NTRK like family member 5)
- OR1E1 (olfactory receptor family 1 subfamily E member 1)
- HCN1 (hyperpolarization activated cyclic nucleotide gated potassium channel 1)
- C11orf24 (chromosome 11 open reading frame 24)
- ATP6V1H (ATPase H+ transporting V1 subunit H)
- GTF3A (general transcription factor IIIA)
- ASNS (asparagine synthetase (glutamine-hydrolyzing))
- SERHL2 (serine hydrolase like 2)
- CTR9 (CTR9 component of Paf1/RNA polymerase II complex)
- LOC442028 (uncharacterized LOC442028)
- RASAL1 (RAS protein activator like 1)
- PLSCR1 (phospholipid scramblase 1)
- STX17 (syntaxin 17)
- THRAP3 (thyroid hormone receptor associated protein 3)
- NOG (noggin)
- PPP1R14C (protein phosphatase 1 regulatory inhibitor subunit 14C)
- ABHD13 (abhydrolase domain containing 13)
- HOXC11 (homeobox C11)
- MYH7 (myosin heavy chain 7)
- PRCC (proline rich mitotic checkpoint control factor)
- PDCL3 (phosducin like 3)
- CDH5 (cadherin 5)
- CDKL3 (cyclin dependent kinase like 3)
- CHEK2 (checkpoint kinase 2)
- DDX27 (DEAD-box helicase 27)
- EGFL7 (EGF like domain multiple 7)
- COG2 (component of oligomeric golgi complex 2)
- ALG1L2 (ALG1 chitobiosyldiphosphodolichol beta-mannosyltransferase like 2)
- SLC26A9 (solute carrier family 26 member 9)
- HCFC2 (host cell factor C2)
- LILRA4 (leukocyte immunoglobulin like receptor A4)
- TRIR (telomerase RNA component interacting RNase)
- QTRT2 (queuine tRNA-ribosyltransferase accessory subunit 2)
- EMD (emerin)
- TBC1D25 (TBC1 domain family member 25)
- INPP5D (inositol polyphosphate-5-phosphatase D)
- LRP3 (LDL receptor related protein 3)
- IGF2BP1 (insulin like growth factor 2 mRNA binding protein 1)
- CPLANE2 (ciliogenesis and planar polarity effector complex subunit 2)
- IL16 (interleukin 16)
- NDUFB9 (NADH:ubiquinone oxidoreductase subunit B9)
- PRKACA (protein kinase cAMP-activated catalytic subunit alpha)
- APPBP2 (amyloid beta precursor protein binding protein 2)
- ETFDH (electron transfer flavoprotein dehydrogenase)
- SLC7A2 (solute carrier family 7 member 2)
- SLIT2 (slit guidance ligand 2)
- RNF7 (ring finger protein 7)
- SNX15 (sorting nexin 15)
- MRPL37 (mitochondrial ribosomal protein L37)
- CHRNG (cholinergic receptor nicotinic gamma subunit)
- PHB1 (prohibitin 1)
- AQR (aquarius intron-binding spliceosomal factor)
- PPFIA1 (PPFI scaffold protein A1)
- MTA1 (metastasis associated 1)
- P2RX2 (purinergic receptor P2X 2)
- RNF144A (ring finger protein 144A)
- CYP1A2 (cytochrome P450 family 1 subfamily A member 2)
- RUNDC3A (RUN domain containing 3A)
- HNRNPA0 (heterogeneous nuclear ribonucleoprotein A0)
- LRRFIP1 (LRR binding FLII interacting protein 1)
- EFEMP1 (EGF-like fibulin extracellular matrix protein 1)
- GPR27 (G protein-coupled receptor 27)
- EFEMP2 (EGF-like fibulin extracellular matrix protein 2)
- RCN2 (reticulocalbin 2)
- KRT19 (keratin 19)
- D2HGDH (D-2-hydroxyglutarate dehydrogenase)
- FBXL2 (F-box and leucine rich repeat protein 2)
- BRD8 (bromodomain containing 8)
- TSKU (tsukushi, small leucine rich proteoglycan)
